Transcription factor: KLF2 (KLF transcription factor 2)
Species: Homo sapiens
Database: DoRothEA, low-confidence levels D and E
Confidence scale: A (highest, curated) to E (lowest, predicted from motifs or co-expression)

Confidence D, negative mode of regulation (4):
- CXCR4 (C-X-C motif chemokine receptor 4)
- FABP5 (fatty acid binding protein 5)
- PPARG (peroxisome proliferator activated receptor gamma)
- WEE1 (WEE1 G2 checkpoint kinase)

Confidence D, positive mode of regulation (8):
CCR5, CCR7, CDKN1A, IL2, NOS3, SELL, THBD, VAV1
